Gene list: INA
Species: Homo sapiens
Database: Harmonizome dataset Pathway Commons Protein-Protein Interactions
Description: internexin neuronal intermediate filament protein, alpha. Neurofilaments are type IV intermediate filament heteropolymers composed of light, medium, and heavy chains. Neurofilaments comprise the axoskeleton and they functionally maintain the neuronal caliber. They may also play a role in intracellular transport to axons and dendrites. This gene is a member of the intermediate filament family and is involved in the morphogenesis of neurons. [provided by RefSeq, Jun 2009] (NCBI Entrez Gene Database, 9118)
Link: http://www.ncbi.nlm.nih.gov/gene/9118
Set type: interacting protein
Association: protein-protein associations from low-throughput or high-throughput protein-protein interaction data
Measurement: association by data aggregation

Genes (202):
ABHD10 ACACA ACTA1 ACTB ACTBL2 ANXA1 ANXA2 APLP1 ARHGAP32 ARPC5 ARR3 ARRB1 ARRB2 ASPH BACH2 BLOC1S5 CALD1 CALM1 CDC37 CDC42 CDC45 CEP78 CFL1 CHEK1 CLPB
CLTA CLTC COX11 CPNE8 CRNN CSN2 CTNND1 CTTN DGKE DGKG DGKH DGKZ DHRS2 DHX9 DIP2B DMD DNAH3 DPY30 DYNC1I1 EEF1A2 EIF3I EIF4B EMILIN3 ENPP1 EPDR1
EPPK1 FASN FLNA FMR1 G3BP1 GLG1 GPC4 GRIN1 GRIN2D GSN GTF3C1 GTF3C3 H1-10 H1-2 H2AC13 H2AX H2BC17 H4C6 HACD3 HADHA HADHB HDLBP HLA-H HNRNPA1 HNRNPH1
HNRNPU HSPA1B HSPA5 HSPA7 HSPA8 HSPA9 IQGAP1 KCTD3 KEAP1 KIF2C KIF3A KRT4 KRT73 KTN1 LAGE3 LIMA1 LLGL1 MAP3K1 MAPT MARK2 MICU1 MICU2 MPRIP MRPL38 MRPS9
MYH1 MYH9 MYL6 MYO1C NBR1 NDUFA5 NDUFS1 NDUFS2 NEFM NIPSNAP1 NIPSNAP2 NOLC1 NOP10 NPM1 NSUN4 NUCLEOLIN OSBPL8 PABPC1 PAN2 PARS2 PIK3C2A PIK3R2 PKM PLA1A PLEC
POLR1A POLR1C POLR1E POLR1G POLR2E POTEKP PPIA PPM1A PPM1B PPP1CA PRKCI PRKN PRMT5 PTCH2 RAC1 RAD54L2 RBM10 RGS3 ROCK1 ROCK2 RPL22 RPL28 RPL3 RPL6 RPL7A
RPLP0 RPS2 RPS4X RPS6 RPS8 S100A9 SAG SARS2 SAV1 SCYL2 SF3B2 SIRT7 SNRPD1 SPIN1 SQSTM1 STAU1 STK3 STK38 STK38L STK4 STXBP5 SUMO2 TANC1 TCEAL2 TCOF1
THRAP3 TMEM160 TMLHE TMOD3 TMPO TMX1 TRMT61B TTN TUBA1A TUBA1C TUBA3C TUBA4A TUBB TWNK UBA52 UBB UBC USP24 VIM WDR77 XRCC5 YES1 YME1L1 YWHAB YWHAG
ZRANB2 ZYX
